Organism: Homo sapiens
Source: Harmonizome
Gene-disease associations sourced from curated repositories, GWAS catalogues, animal models and the scientific literature

## Opium Addiction
Genes: DRD2

## Corpus Callosum Malformation
Genes: DCC, SIN3A

## Islet Cell Adenomatosis
Genes: MAFA

## Basal Ganglia Cysts
Genes: ADAR, CPT2, GFM1, MT-ATP6, NUP62, PDHA1

## Marshall-Smith Syndrome
A syndrome that is characterized by advanced bone age, failure to thrive, respiratory problems, dysmorphic facial features, and variable mental retardation. (Human Disease Ontology, DOID_0050858)
Genes: NFIC, NFIX

## Thoracic Hemivertebra
Genes: KYNU, ROR2

## Acute Lower Respiratory Tract Infection
Genes: ADA, BATF2, CSF3, VDR, VEGFA

## Meningioma Of Optic Nerve Sheath
Genes: SST

## Irregular Carpal Bones
Carpal bones with irregular or fragmented margins. (Human Phenotype Ontology, HP_0004236)
Genes: COMP, EIF2AK3, GNPTAB

## Portal Hypertension, Noncirrhotic
Genes: DGUOK, NDUFS4

## Brachial Neuralgia
Genes: SEPTIN9

## Stat5B Deficiency
Genes: STAT5B

## Scn8A-Related Epilepsy With Encephalopathy
Genes: SCN1A, SCN8A

## Basilar Invagination
Genes: DKK1, MYH3, TRAF7

## Abnormal Soft Palate Morphology
any structural anomaly of the musculomembranous fold that partly separates the mouth and pharynx, located behind the hard palate in the adult (Mammalian Phenotype Ontology, MP_0003154)
Genes: CHD7, SEMA3E, SRCAP

## Mast Cell Malignancy
Genes: FLT3, LIN28B

## Persistent Pupillary Membranes
Genes: ATOH7, BPTF, GJA1, SRCAP

## Familial Migraine
Genes: ATP1A2, CSNK1D, HTR1B, KCNK18, SCN1A

## Mondini Defect
Genes: SLC26A4

## Sacral Dysgenesis
Genes: MAP7, PAM16, SHH

## Cutaneous Xanthoma
Genes: ACAT1, NLRP3

## Non-Scarring Alopecia
Genes: VEGFA

## Congenital Hypertrophy Of Left Ventricle
Genes: ABCC9

## Primary Pulmonary Coccidioidomycosis
Genes: CLEC7A, IL13, IL1B, IL1RN, TNF

## Passenger Lymphocyte Syndrome
Genes: ABO, KRT20, MS4A1

## Small Cell Neuroendocrine Carcinoma Of Bladder
Genes: EGFR, ERG

## Abnormality Of Fontanelles
An abnormality of the fontanelle. (Human Phenotype Ontology, HP_0011328)
Genes: ATRX, NDE1, PLG

## Lupus Meningoencephalitis
Genes: FCGR3A, FCGR3B, ITGAM

## Idiopathic Guttate Hypomelanosis
Genes: MMP1

## Infectious Enterocolitis
Genes: LCN2, PECAM1


Collection: DisGeNET Gene-Disease Associations
